Curated Gene Ontology annotations of one organism
Evidence codes: ISS sequence or structural similarity

D1 dopamine receptor binding (molecular function, GO:0031748)
- CAV2 (Caveolin-2): enables, ISS PMID:15569306

oxysterol binding (molecular function, GO:0008142)
- CAV1 (Caveolin-1): enables, ISS

zinc ion binding (molecular function, GO:0008270)
- TES (Testin): enables, ISS

T cell costimulation (biological process, GO:0031295)
- CAV1: involved in, ISS

caveola assembly (biological process, GO:0070836)
- CAV2: involved in, ISS PMID:12633858

endoplasmic reticulum organization (biological process, GO:0007029)
- CAV2: involved in, ISS

male meiotic nuclear division (biological process, GO:0007140)
- ASZ1 (Ankyrin repeat, SAM and basic leucine zipper domain-containing protein 1): involved in, ISS

mitochondrion organization (biological process, GO:0007005)
- CAV2: involved in, ISS

negative regulation of cell population proliferation (biological process, GO:0008285)
- TES: involved in, ISS

negative regulation of endothelial cell proliferation (biological process, GO:0001937)
- CAV2: involved in, ISS

obsolete vesicle docking (biological process, GO:0048278)
- CAV2: involved in, ISS PMID:12743374

positive chemotaxis (biological process, GO:0050918)
- MET (Hepatocyte growth factor receptor): involved in, ISS

positive regulation of dopamine receptor signaling pathway (biological process, GO:0060161)
- CAV2: involved in, ISS PMID:15569306

positive regulation of endothelial cell chemotaxis (biological process, GO:2001028)
- MET: involved in, ISS

receptor internalization (biological process, GO:0031623)
- CAV1: involved in, ISS

semaphorin-plexin signaling pathway (biological process, GO:0071526)
- MET: involved in, ISS

skeletal muscle fiber development (biological process, GO:0048741)
- CAV2: involved in, ISS

spermatogenesis (biological process, GO:0007283)
- ASZ1: involved in, ISS

transposable element silencing (biological process, GO:0010526)
- ASZ1: involved in, ISS

vesicle fusion (biological process, GO:0006906)
- CAV2: involved in, ISS PMID:12743374

FAR/SIP/STRIPAK complex (cellular component, GO:0090443)
- CTTNBP2 (Cortactin-binding protein 2): part of, ISS

caveola (cellular component, GO:0005901)
- CAV1: located in, ISS
- CAV2: located in, ISS PMID:15703204

cytoplasm (cellular component, GO:0005737)
- TES: located in, ISS
- CAV1: located in, ISS

dendritic spine (cellular component, GO:0043197)
- CTTNBP2: located in, ISS

endosome (cellular component, GO:0005768)
- CAV1: located in, ISS

membrane raft (cellular component, GO:0045121)
- CAV1: located in, ISS

mitochondrial inner membrane (cellular component, GO:0005743)
- MT-CYB (Cytochrome b): located in, ISS

perinuclear region of cytoplasm (cellular component, GO:0048471)
- CAV2: located in, ISS PMID:18081315

pi-body (cellular component, GO:0071546)
- ASZ1: located in, ISS

plasma membrane (cellular component, GO:0005886)
- CAV1: located in, ISS

plasma membrane raft (cellular component, GO:0044853)
- CAV2: located in, ISS PMID:15569306

Organism: Eulemur macaco macaco
